Phenotype: spinal cord motor neuron cell fate specification
Species: Danio rerio
Database: ZFIN single-gene phenotypes, by affected structure or process
Description: The process in which a cell becomes capable of differentiating autonomously into a motor neuron in an environment that is neutral with respect to the developmental pathway.
Identifier: GO:0021520
Parent terms: is a neuron fate specification; part of spinal cord motor neuron differentiation
Aspect: biological process

Genes whose perturbation gives this phenotype (1):
- fzd8a (frizzled class receptor 8a): (disrupted) vu12Tg + MO1-fzd8a ZDB-PUB-081022-30
